GO term: leptin receptor binding
Species: Mus musculus
Database: Gene Ontology annotations
Description: Binding to a leptin receptor.
Identifier: GO:1990460
Parent terms: is a signaling receptor binding
Aspect: molecular function
Evidence codes: IBA biological aspect of ancestor; IEA electronic annotation; ISO sequence orthology

Genes annotated directly (4):
- Lep (leptin): enables, IBA; IEA; ISO
- Snx1 (sorting nexin 1): enables, ISO
- Snx2 (sorting nexin 2): enables, IEA; ISO
- Snx4 (sorting nexin 4): enables, IEA; ISO
